Organism: Homo sapiens
Source: Harmonizome dataset HMDB Metabolites of Enzymes
Set type: metabolite
Association: protein-metabolite associations by manual literature curation
Measurement: association by literature curation

Genes (34):
APOA1, APOA4, APOA5, APOB, APOC3, APOE, CD36, CEL, CES1, CETP, CPT1A, CPT1B, CPT2, DGAT1, DGAT2, LIPA, LIPC, LIPE, LIPF, LIPG, LPL, MGLL, MOGAT1, MOGAT2, MOGAT3,
MTTP, P4HB, PLB1, PNLIP, PNLIPRP1, PNLIPRP2, PNPLA3, PNPLA4, SLC27A1

Gene set: TG(22:1(13Z)/18:1(11Z)/20:3n6)
Link: http://www.hmdb.ca/metabolites/HMDB51566
